microRNA set: response to methylamine (GO:0036255)
Species: Homo sapiens
Database: miEAA, GO Annotations indirect mature

microRNAs (1):
hsa-miR-423-3p
